GO term: regulation of fertilization
Species: Macaca mulatta
Database: Gene Ontology annotations
Description: Any process that modulates the rate, frequency or extent of fertilization. Fertilization is the union of gametes of opposite sexes during the process of sexual reproduction to form a zygote. It involves the fusion of the gametic nuclei (karyogamy) and cytoplasm (plasmogamy).
Identifier: GO:0080154
Parent terms: is a regulation of reproductive process
Regulates: regulates fertilization
Child terms with annotated genes: negative regulation of fertilization (5); positive regulation of fertilization (4)
Aspect: biological process
Evidence codes: IEA electronic annotation

Genes annotated directly (2):
- PLCB1 (phospholipase C beta 1): involved in, IEA
- WEE2 (WEE2 oocyte meiosis inhibiting kinase): involved in, IEA

Further genes annotated to more specific terms (9):
- ASTL (astacin like metalloendopeptidase)
- CCDC87 (coiled-coil domain containing 87)
- CFAP69 (cilia and flagella associated protein 69)
- LHFPL2 (LHFPL tetraspan subfamily member 2)
- MYH9 (myosin heavy chain 9)
- PRSS37 (serine protease 37)
- ZP1 (zona pellucida glycoprotein 1)
- ZP2 (zona pellucida glycoprotein 2)
- ZP4 (zona pellucida glycoprotein 4)
